UNCX (UNC homeobox)
Homo sapiens, ChEA3 tissue library, adipose

Content: genes co-expressed with the factor in samples of this tissue

Co-expressed genes (300):
CDY2A, FTLP18, RP4-800O15.3, TPRX1P1, OR8H1, OR9G2P, RP11-219H23.1, RP11-432M8.19, CTD-2272G21.1, USP9YP26, RP11-17M15.4, EXTL2P1, RP11-557C9.1, RP11-347H15.6, RP1-8B22.2, NEU2, PIGCP2, RP11-10F11.3, S100A7P3, BRD9P1, RP11-575G13.3, OR4G4P, DKKL1P1, HMGA1P7, AC002523.1,
CTD-2323K18.3, RP11-98P2.1, OR5AC2, CLUHP8, TGIF2LY, TSPY3, OR4A42P, OR4A11P, AC010153.3, OR5D13, MROH4P, CTD-2008P7.7, VN1R69P, RP3-406C18.2, RP11-388E23.4, RPL37P21, USP9YP12, USP9YP27, FTH1P9, SURF6P1, CTC-457E21.7, RP11-298E10.1, AC074290.1, RP11-643N23.1, RP11-379J13.1,
RPS17P17, RP11-758M4.3, AF146191.8, RP11-75N20.2, RP5-1014O16.1, RP3-388N15.2, TRIM60P3Y, RBMY2QP, RP11-101E5.2, RP1-154J13.3, RP11-313I2.13, RP1-90J4.2, RP11-390F10.3, OR4A15, ARL2BPP5, OR5D3, RP11-775A1.2, FGF3, TSPY15P, MRPL50P4, RPL29P29, RP11-275A14.1, CEND1P1, OR1E3, MBD3L4,
LCE3B, KRT16P5, RP11-702L6.1, AP000362.1, RP11-417P24.1, UBA52P9, MGAT2P2, VN1R74P, NEK4P3, RPSAP35, RP11-414H17.2, FTH1P6, RP11-2L13.1, RP4-620E11.5, RFESDP1, AC110754.3, MTND4P3, RP5-891H21.1, AC006499.4, OR7E18P, DNAAF11P1, TAAR2, RP11-598D12.1, AC004006.2, RP11-622O11.5,
OR7E104P, TSPY25P, NPAP1P7, POU5F1P7, OR4A3P, NDFIP1P1, SAPCD2P1, RP11-476I15.6, RP5-1193P9.2, HSPD1P15, HSFY5P, RP11-312A15.1, RP5-1136G13.1, CTC-369M3.1, RP11-432M8.16, LL22NC03-88E1.17, CDY2B, MAS1LP2, CLUHP1, POLR3KP1, CHCHD2P1, RP11-578F21.13, MRGPRG, RPL7AP69, OR5H4P,
FAM90A5, CDY14P, CDY23P, CSTP2, RP11-216F5.1, RP11-669M2.2, SIGLEC27P, MYCLP2, TSPY9, RP11-560L11.1, RP11-440L16.1, AC010141.4, OR9K2, LL22NC03-30E12.11, RP11-386D6.3, TGIF2LX, OR5BN2P, RP11-166J5.1, RPL30P16, PHB1P14, TRIM64C, RP11-265D19.7, PTMAP6, CDY7P, RP11-31H15.2,
AF254982.2, QTRT1P1, FAM231C, LL0XNC01-177E8.2, KRTAP10-6, RP11-404F10.5, RP11-98L5.5, UBE2V1P7, AC092628.3, MTND4P17, OR5W1P, RP11-983G14.2, OR10AK1P, RP11-160K17.1, RP3-433G13.1, AC068135.1, RP11-373D7.1, RP11-448N11.1, AC007967.2, RP11-380D15.2, CTC-360J11.7, OR7A18P, RP11-344N17.6, AC138517.5, FAM166AP9,
KRT8P38, AC135999.2, RP5-998G20.1, AC005626.3, IGHV3-54, OR8I1P, RFPL4AP7, RP11-100N3.2, RP11-107P7.1, RP11-468N14.1, DUX4L1, DUX4L2, DUX4L3, DUX4L5, DUX4L6, SNRPEP8, PPP1R1AP2, RP5-1004I9.2, RP1-269O5.3, IGKV2-23, RP11-293G6__B.8, RP3-377O6.2, RP6-29D12.2, RP11-552J9.14, AC004866.3,
SQSTM1P1, RP11-281H11.2, CYP2C56P, MTCYBP9, LRRC34P2, NENFP3, RP13-577H12.3, OR5H5P, AC009161.1, CTD-2027G2.1, CTD-2151L9.2, CTD-2358C21.2, MTCYBP6, RP11-19P22.2, RP11-331O9.2, RP11-361A23.1, RP11-475F14.1, RP11-510N19.3, RP11-809F4.4, RPS29P26, SS18L2P2, RP11-434J24.3, RP11-175M2.1, RP11-541G7.4, HPRT1P3,
RP4-630C24.1, FAM197Y1P, OR1M4P, RP11-82O2.2, C2orf69P4, RP5-901A4.5, KRTAP25-1, MTATP6P30, CTD-2537L20.1, AARS1P1, ABC8-43014700C16.1, AC005042.1, AC006335.10, AC006499.9, AC007322.3, AC007322.5, AC007742.3, AC008622.1, AC009121.1, LINC03052, AC010086.5, AC010141.8, AC010154.2, AC010518.3, AC011380.1,
AC012363.1, AC016734.1, AC017019.1, AC018902.1, AC022210.1, AC026449.1, AC055866.1, AC063956.1, AC063956.2, AC069157.1, AC069499.1, AC073130.2, AC087651.1, AC091304.1, AC097463.2, AC098784.1, AC104581.1, AC105009.1, AC126407.1, AC127391.3, AF196972.10, AL049872.1, AL133475.1, AL135842.1, AL138751.1,
AL158839.1, AL162426.1, AL356135.1, AP000350.7, AP001506.1, AP001888.1, BTG4P1, CDY12P, CDY13P, CDY15P, CDY19P, CDY8P, CH17-184J24.2, CH17-184J24.3, CH17-184J24.4, CH17-184J24.5, CH17-220P3.1, CH17-220P3.2, CH17-220P3.3, CH17-223I5.1, CH17-223I5.7, CLUHP2, COX6CP8, CR759815.1, CR847794.1
